Organism: Homo sapiens
Source: DisGeNET, all sources
Class: Finding

Score 0.1 to 0.3 (7):
CHRNG, EFNB1, ITGA6, ITGB4, MYH3, PLEC, GPC6

Disease: Axillary pterygium
UMLS: C1844738
